# Dizziness

Organism: Homo sapiens
Source: Enrichr library DisGeNET
Set type: genes associated with a disease
Resource: https://www.disgenet.org

Genes (53):
EGF NF2 PAEP SRY GYG1 EPOR BPPV TPK1 IFNA1 CHRNA7 CHRNA6 NAGA CHRNB4 COMT JUP TET2 TRDN TECRL PDGFB CALM1 SIL1 TNXB CASQ2 CHRNB2 CALM3
MPL MYO7A COCH CCL2 SLC17A5 CACNB4 SH2B3 CACNA1A CHRNA4 ADA2 JAK2 MYD88 IFNA13 GATA2 ABCB1 CHRNB3 CHRNA3 RYR2 VHL KCNA1 CALM2 B2M MYL2 SLC1A3 ATP1A2
MVK DKK1 CNNM2
